# Double-negative T cell, Bronchoalveolar system

Organism: Homo sapiens
Source: CellMarker 2.0
Tissue: Bronchoalveolar system
Condition: normal

Marker genes (2):
- TRAC (T cell receptor alpha constant): experiment (PMID 32983174)
- CD3E (CD3 epsilon subunit of T-cell receptor complex): experiment (PMID 32983174)

Papers: Re-analysis of Single Cell Transcriptome Reveals That the NR3C1-CXCL8-Neutrophil Axis Determines the Severity of COVID-19. Frontiers in immunology 2020 (PMID 32983174)
